developmental and epileptic encephalopathy 65
Danio rerio, Alliance of Genome Resources disease annotations

A developmental and epileptic encephalopathy characterized by onset in the first months to years of life of various types of intractable seizures, severe to profound psychomotor developmental delay, and mild facial dysmorphism that has material basis in heterozygous mutation in the CYFIP2 gene on chromosome 5q33.

Identifier: DOID:0080430
Synonyms: CYFIP2-related condition; CYFIP2-RELATED NEURODEVELOPMENTAL DISORDER; DEE65; early infantile epileptic encephalopathy 65; EIEE65
Parent terms: is a early infantile epileptic encephalopathy; is a autosomal dominant disease; is a developmental and epileptic encephalopathy
Evidence codes: IEA electronic annotation

Associated genes (1):
- cyfip2 (cytoplasmic FMR1 interacting protein 2): implicated via orthology, IEA based on CYFIP2 (Hsa)
